# 3b,12a-Dihydroxy-5a-cholanoic acid

Organism: Homo sapiens
Source: Harmonizome dataset HMDB Metabolites of Enzymes
Set type: metabolite
Association: protein-metabolite associations by manual literature curation
Measurement: association by literature curation

Genes (9):
ABCC3, SLCO1B1, SLCO1B3, SLCO1A2, SLCO4A1, FABP6, ABCB11, SLC10A1, SLC10A2

Link: http://www.hmdb.ca/metabolites/HMDB00348
